Transcription factor: ZNF251 (zinc finger protein 251)
Species: Homo sapiens
Database: ChEA3 tissue library, adipose
Content: genes co-expressed with the factor in samples of this tissue

Co-expressed genes (300):
RBM6, CCNL2, RP13-104F24.1, SUN1, NXF1, CDK5RAP3, STX16, KAT2A, ANKRD29, PRPF3, CHKB, ALS2CL, NEK3, TTLL3, PAN2, GOLGA8A, IKBKB, CRYGS, HOXB3, AMY2B, POU6F1, RGL2, AHSA2P, ARGLU1, BTNL9,
NLRP1, LY6G5B, ACCS, ADCY4, PHC1, GDPD3, RAPGEF3, ZNF83, GABBR1, PILRB, CCL14, SLC25A27, SEC31B, TDRD10, CLK2, RSRP1, LMBR1L, MTMR9LP, ANKRD10, C6orf141, CAPN11, VIP, LPCAT4, NEIL1, RP11-927P21.5,
ESAM, ZNF862, KHDC4, INTS3, ARHGEF15, COG1, LCAT, APBB3, EZH1, LUC7L3, PLCG1, ZNF700, CENATAC, DPY19L2, ARRDC2, MSANTD2, RBM5, EFNA1, N4BP2L1, PTPN18, DIPK2B, CSAD, ZNF266, PDE2A, DCST2,
AIF1L, GNRH1, FYRD1, GATAD1, ARAP3, DMTF1, CPSF7, JAM2, RP4-635E18.9, GOLGA8J, TTC31, FAM229A, RHOJ, TMEM178A, HLA-E, THOC1, CLK1, OR2S1P, LDB2, DDX42, NOTCH4, CBX7, TMEM74B, SRSF11, WSB1,
APOL3, ERCC3, CENPT, PLD2, TIA1, RBM17, FNBP4, PDCL3P4, RRN3P1, GIMAP8, HOXD4, CD300LG, PCMTD2, DMAP1, FAM156A, SS18L1, INO80E, CIRBP, NDRG2, CD34, ZNF182, POGZ, CYYR1, TAL1, LUC7L,
UBA7, ECSCR, ANKZF1, MLLT6, RP11-949J7.8, RIPK3, CWC25, ZNF224, EGFL8, KHNYN, CDRT4, HERC2P2, MT-ND2, JMJD7-PLA2G4B, UPF3A, POPDC2, GOLGA8N, TIE1, MAN2A2, ADGRF5, PBX2, COLQ, RP4-800G7.2, CDK9, SH3GL1P3,
CTD-2224J9.8, MFNG, MMRN2, ECHDC2, GOLGA8B, SRSF5, PABPN1, ZNF211, LGI4, RP11-693N9.2, STRADA, MYCT1, SPARCL1, ABLIM3, ZMAT1, MT-ND4, BTN2A1, GPIHBP1, KLHL3, TRIP10, PECAM1, MT-ND6, PABIR2, SLC44A2, GIMAP6,
A2M, ROBO4, TDRP, IFT27, PHF11, CDH5, CCDC191, NSUN5P1, GORASP1, KLF8, HNRNPDL, USHBP1, ZNF76, TMEM273, ZNF204P, ENTREP1, FAM193B, MYO15B, HNRNPH1, SLC25A28, PKN3, SH2B1, TRIB2, GOLGA6L4, RNF146,
TAF1C, KLHL14, MT-CO1, ADGRL4, LAMA3, RP11-521C10.1, RXRB, LUC7L2, TCHP, NEURL1B, ATG14, PNN, SLC6A16, CALCOCO2, ARHGEF7, CREBZF, GIMAP5, S1PR1, TUBG2, DPH7, PNISR, TMEM198B, VIPR1, MSS51, NOSTRIN,
TRA2A, NOD1, CYP4F12, AQP7, NR2C1, CDC16, NASP, KRABD4, USP4, XAF1, RIMKLB, MTUS1, RP11-793H13.10, RASL12, STING1, CARD8, PPP4R1L, PPP1R3E, HDAC6, GUCY1B1, LRIT3, BTN2A3P, TSSK3, NPIPB3, EMCN,
FLI1, CRTC2, CCDC17, SCARF1, MT-CYB, PARP6, VAMP1, GPRASP1, RP11-311P8.2, BTN3A1, HSPA12B, CA4, ANO1, MT-ND1, HECTD3, FHIP1B, DEFB124, LDLRAD2, TMEM50B, ADCY6, SOX7, AC255361.1, ZNF449, CD74, ANAPC4,
COX4I2, HERC2P9, MEOX2, RAPGEFL1, ARHGAP27, MCF2L, PDE9A, LHX6, MBD1, ERG, GABRE, ERMARD, MT-ATP6, AFDN, DDX17, GIPC3, HARS2, ZNF10, PCDHB15, PARM1, MSH5-SAPCD1, TMEM44, STAT6, MSL1, LPAR6
